Organism: Danio rerio
Source: Gene Ontology annotations
Aspect: molecular function
Evidence codes: ISS sequence or structural similarity

Genes annotated directly (1):
- slc39a14 (solute carrier family 39 member 14): enables, ISS

Further genes annotated to more specific terms (29):
si:ch211-117c9.5 si:ch211-132b12.2 si:ch211-132b12.3 si:ch211-132b12.6 slc12a1 slc12a10.1 slc12a10.2 slc12a10.3 slc12a2 slc12a2l slc12a3 slc12a4 slc12a5a slc12a5b slc12a6 slc12a7a slc12a7b slc12a8 slc12a9 slc18a2 slc5a5 slc6a1a slc6a1l slc6a2 slc6a22.1
slc6a6a slc6a8 zgc:153039 zgc:158427

GO term: monoatomic anion:monoatomic cation symporter activity
Enables the transfer of a solute or solutes from one side of a membrane to the other according to the reaction: anion(out) + cation(out) = anion(in) + cation(in).
Identifier: GO:0015296
Parent terms: is a monoatomic anion transmembrane transporter activity; is a solute:monoatomic cation symporter activity
Child terms with annotated genes: monoatomic anion:sodium symporter activity (18); chloride:monoatomic cation symporter activity (28)
